Organism: Homo sapiens
Source: Enrichr library Rummagene transcription factors
Set type: gene sets mined from supplementary tables of open-access papers
Resource: https://rummagene.com/

Genes (78):
- KCNMA1 (potassium calcium-activated channel subfamily M alpha 1)
- GLDN (gliomedin)
- ZNF704 (zinc finger protein 704)
- BCAN (brevican)
- DISP1 (dispatched RND transporter family member 1)
- CYP2C9 (cytochrome P450 family 2 subfamily C member 9)
- DLG2 (discs large MAGUK scaffold protein 2)
- DCHS2 (dachsous cadherin-related 2)
- TMEM100 (transmembrane protein 100)
- CLDN23 (claudin 23)
- SPRY4 (sprouty RTK signaling antagonist 4)
- ROPN1 (rhophilin associated tail protein 1)
- ROPN1B (rhophilin associated tail protein 1B)
- RGS5 (regulator of G protein signaling 5)
- CDH7 (cadherin 7)
- ADGRL2 (adhesion G protein-coupled receptor L2)
- FOLH1B (folate hydrolase 1B (pseudogene))
- SHB (SH2 domain containing adaptor protein B)
- OPCML (opioid binding protein/cell adhesion molecule like)
- CYP2C19 (cytochrome P450 family 2 subfamily C member 19)
- DOCK4 (dedicator of cytokinesis 4)
- FOLH1 (folate hydrolase 1)
- DACH1 (dachshund family transcription factor 1)
- CAPSL (calcyphosine like)
- SMYD3 (SET and MYND domain containing 3)
- FNDC3B (fibronectin type III domain containing 3B)
- ZFAT (zinc finger and AT-hook domain containing)
- KSR2 (kinase suppressor of ras 2)
- COL25A1 (collagen type XXV alpha 1 chain)
- COX7C (cytochrome c oxidase subunit 7C)
- KCNIP4 (potassium voltage-gated channel interacting protein 4)
- TMEM161B (transmembrane protein 161B)
- SVIL (supervillin)
- MYOCD (myocardin)
- GAS2L3 (growth arrest specific 2 like 3)
- TENT5A (terminal nucleotidyltransferase 5A)
- TDRD3 (tudor domain containing 3)
- LUZP2 (leucine zipper protein 2)
- GRIA4 (glutamate ionotropic receptor AMPA type subunit 4)
- PRKG1 (protein kinase cGMP-dependent 1)
- PDE7A (phosphodiesterase 7A)
- LRFN2 (leucine rich repeat and fibronectin type III domain containing 2)
- MGST2 (microsomal glutathione S-transferase 2)
- CHSY3 (chondroitin sulfate synthase 3)
- NR6A1 (nuclear receptor subfamily 6 group A member 1)
- PRR16 (proline rich 16)
- HIVEP2 (HIVEP zinc finger 2)
- TFDP3 (transcription factor Dp family member 3)
- FAM149A (family with sequence similarity 149 member A)
- ASAP1 (ArfGAP with SH3 domain, ankyrin repeat and PH domain 1)
- CITED2 (Cbp/p300 interacting transactivator with ED-rich tail 2)
- ADGRL3 (adhesion G protein-coupled receptor L3)
- BICDL1 (BICD family like cargo adaptor 1)
- CYP2C18 (cytochrome P450 family 2 subfamily C member 18)
- SULF1 (sulfatase 1)
- TFDP1 (transcription factor Dp-1)
- RGS17 (regulator of G protein signaling 17)
- COL4A2 (collagen type IV alpha 2 chain)
- DAB1 (DAB adaptor protein 1)
- CTHRC1 (collagen triple helix repeat containing 1)
- NRG3 (neuregulin 3)
- XIRP2 (xin actin binding repeat containing 2)
- CSRNP3 (cysteine and serine rich nuclear protein 3)
- PLXND1 (plexin D1)
- SFT2D1 (SFT2 domain containing 1)
- SNTB1 (syntrophin beta 1)
- RAI14 (retinoic acid induced 14)
- BTF3L4 (basic transcription factor 3 like 4)
- PAG1 (phosphoprotein membrane anchor with glycosphingolipid microdomains 1)
- CACHD1 (cache domain containing 1)
- MAP3K7 (mitogen-activated protein kinase kinase kinase 7)
- OR10C1 (olfactory receptor family 10 subfamily C member 1)
- VTN (vitronectin)
- SDK1 (sidekick cell adhesion molecule 1)
- PCOLCE2 (procollagen C-endopeptidase enhancer 2)
- CRYBG3 (crystallin beta-gamma domain containing 3)
- SMYD2 (SET and MYND domain containing 2)
- ITGB1 (integrin subunit beta 1)

Gene set: PMC9174176-41467 2022 30924 MOESM5 ESM.xlsx-OC2-SYMBOL ONECUT2
Study: PMC9174176
